# abnormal endoplasmic reticulum physiology

Organism: Mus musculus
Source: Mouse Genome Informatics, Mammalian Phenotype annotations of single-gene genotypes

any functional anomaly of the irregular network of unit membranes, visible only by electron microscopy, that occurs in the cytoplasm of many eukaryotic cells

Genes whose perturbation gives this phenotype (5):
- Atf6 (activating transcription factor 6): Atf6<tm1.1Rjk>/Atf6<tm1.1Rjk> PMID:17765679
- Snap29 (synaptosomal-associated protein 29): Snap29<tm1b(EUCOMM)Wtsi>/Snap29<tm1b(EUCOMM)Wtsi> PMID:26747696
- Tmem203 (transmembrane protein 203): Tmem203<tm1.1Roml>/Tmem203<tm1.1Roml> PMID:25996873
- Tmtc4 (transmembrane and tetratricopeptide repeat containing 4): Tmtc4<tm1(KOMP)Vlcg>/Tmtc4<tm1(KOMP)Vlcg> PMID:30188326
- Uggt1 (UDP-glucose glycoprotein glucosyltransferase 1): Uggt1<Gt(RST539)Byg>/Uggt1<Gt(RST539)Byg> PMID:16307915

Further genes annotated to more specific terms (31):
- Ccpg1 (cell cycle progression 1)
- Clcc1 (chloride channel CLIC-like 1)
- Cnpy2 (canopy FGF signaling regulator 2)
- Col10a1 (collagen, type X, alpha 1)
- Copg1 (coatomer protein complex, subunit gamma 1)
- Creld2 (cysteine-rich with EGF-like domains 2)
- Eef1d (eukaryotic translation elongation factor 1 delta)
- Gbf1 (golgi-specific brefeldin A-resistance factor 1)
- Impg2 (interphotoreceptor matrix proteoglycan 2)
- Kcnh6 (potassium voltage-gated channel, subfamily H (eag-related), member 6)
- Mgst2 (microsomal glutathione S-transferase 2)
- Mpz (myelin protein zero)
- Muc2 (mucin 2)
- Nmnat1 (nicotinamide nucleotide adenylyltransferase 1)
- Pla2g6 (phospholipase A2, group VI)
- Plod2 (procollagen lysine, 2-oxoglutarate 5-dioxygenase 2)
- Plp2 (proteolipid protein 2)
- Prxl2a (peroxiredoxin like 2A)
- Reep6 (receptor accessory protein 6)
- Rhbdd1 (rhomboid domain containing 1)
- Rnf186 (ring finger protein 186)
- Sec23a (SEC23 homolog A, COPII coat complex component)
- Sel1l (sel-1 suppressor of lin-12-like (C. elegans))
- Sgpp2 (sphingosine-1-phosphate phosphatase 2)
- Sidt2 (SID1 transmembrane family, member 2)
- Sptssb (serine palmitoyltransferase, small subunit B)
- Stim1 (stromal interaction molecule 1)
- Tmco1 (transmembrane and coiled-coil domains 1)
- Tmem258 (transmembrane protein 258)
- Trim29 (tripartite motif-containing 29)
- Umod (uromodulin)

Identifier: MP:0020352
Synonyms: abnormal ER physiology
Parent terms: is a abnormal intracellular organelle physiology
Child terms with annotated genes: abnormal endoplasmic reticulum stress (33)
